# 17210693-Table2

Organism: Homo sapiens
Source: Harmonizome dataset GeneSigDB Published Gene Signatures
Set type: PubMedID
Association: gene-PubMedID associations by PubMedID of publication reporting gene signature
Measurement: association by data aggregation

Genes (33):
- H19 (H19 imprinted maternally expressed transcript)
- INS (insulin)
- ARFGEF2 (ARF guanine nucleotide exchange factor 2)
- HBE1 (hemoglobin subunit epsilon 1)
- APOE (apolipoprotein E)
- PRSS3 (serine protease 3)
- ENPP1 (ectonucleotide pyrophosphatase/phosphodiesterase 1)
- COL1A2 (collagen type I alpha 2 chain)
- POSTN (periostin)
- COL1A1 (collagen type I alpha 1 chain)
- NPAS2 (neuronal PAS domain protein 2)
- PARP6 (poly(ADP-ribose) polymerase family member 6)
- KIAA1217 (KIAA1217)
- LAMP5 (lysosome associated membrane protein 5)
- CELA3B (chymotrypsin like elastase 3B)
- CPB1 (carboxypeptidase B1)
- RHOB (ras homolog family member B)
- HBA1 (hemoglobin subunit alpha 1)
- CPSF6 (cleavage and polyadenylation specific factor 6)
- COL3A1 (collagen type III alpha 1 chain)
- LGALS1 (galectin 1)
- SOX9 (SRY-box transcription factor 9)
- NUDT3 (nudix hydrolase 3)
- LRRC28 (leucine rich repeat containing 28)
- CELA2B (chymotrypsin like elastase 2B)
- GPIHBP1 (glycosylphosphatidylinositol anchored high density lipoprotein binding protein 1)
- RET (ret proto-oncogene)
- SRP54 (signal recognition particle 54)
- CAPRIN1 (cell cycle associated protein 1)
- ARAP3 (ArfGAP with RhoGAP domain, ankyrin repeat and PH domain 3)
- SEMA4C (semaphorin 4C)
- CTRB2 (chymotrypsinogen B2)
- CTF1 (cardiotrophin 1)

Study: PMID:17210693
Link: http://genesigdb.org/genesigdb/signaturedetail.jsp?signatureId=17210693-Table2
